cell migration involved in coronary angiogenesis
Gallus gallus, Gene Ontology annotations

The orderly movement of a cell from one site to another that will contribute to the formation of new blood vessels in the heart from pre-existing blood vessels.

Identifier: GO:0060981
Parent terms: is a cell migration involved in heart development; part of angiogenesis involved in coronary vascular morphogenesis
Aspect: biological process
Evidence codes: IEA electronic annotation

Genes annotated directly (1):
- PDGFRB (platelet derived growth factor receptor beta): involved in, IEA
